microRNA set: CRCP
Species: Homo sapiens
Database: miEAA, NPInter mature

microRNAs (21):
hsa-miR-148b-3p, hsa-miR-130b-3p, hsa-miR-330-3p, hsa-miR-629-3p, hsa-miR-30a-3p, hsa-miR-124-3p, hsa-miR-506-3p, hsa-miR-129-5p, hsa-miR-326, hsa-miR-30e-3p, hsa-miR-190b-5p, hsa-miR-30d-3p, hsa-miR-367-3p, hsa-miR-18a-3p, hsa-miR-874-3p, hsa-miR-744-3p, hsa-miR-760, hsa-miR-135b-5p, hsa-miR-148a-3p, hsa-miR-4255, hsa-miR-190a-5p
